# rippling muscle disease 2

Organism: Caenorhabditis elegans
Source: Alliance of Genome Resources disease annotations
Evidence codes: IEA electronic annotation

A muscle tissue disease characterized by mechanically triggered contractions of skeletal muscle and that has material basis in mutation in the caveolin-3 gene (CAV3) on chromosome 3p25.

Associated genes (1):
- cav-1 (Caveolin;Caveolin-1): implicated via orthology, IEA based on CAV3 (Hsa), Cav3 (Mmu)

Identifier: DOID:0060255
Synonyms: autosomal dominant limb-girdle muscular dystrophy type 1C; caveolinopathy; LGMD1C; limb-girdle muscular dystrophy due to caveolin-3 deficiency; limb-girdle muscular dystrophy type 1C; limb-girdle muscular dystrophy type 1C, autosomal recessive
Parent terms: is a autosomal dominant limb-girdle muscular dystrophy
